Organism: Schizosaccharomyces pombe
Source: PomBase single-locus phenotype annotations

Genes whose perturbation gives this phenotype (4):
- pmt3 (small ubiquitin-like modifier pmt3): pmt3-KallR (amino_acid_mutation, Not assayed or wild type, reporter gene assay) PMID:41330900
- rad51 (RecA family recombinase RAD51): rad51delta (deletion, cell growth assay) PMID:28977643
- rad52 (DNA recombination mediator Rad52 (previously Rad22)): rad52delta (deletion, cell growth assay) PMID:28977643
- rad54 (DNA repair protein): rad54delta (deletion, cell growth assay) PMID:28977643

Phenotype: decreased mitotic recombination at chromosome arms
A cellular process phenotype in which the occurrence of mitotic recombination is decreased at chromosome arms.
Identifier: FYPO:0006282
Parent terms: is a decreased mitotic recombination
